Gene list: SQLE
Species: Homo sapiens
Database: Enrichr library BioPlex 2017
Set type: proteins that physically interact with the named protein or belong to its complex
Resource: http://bioplex.hms.harvard.edu/

Genes (11):
ATP2B2, CHRND, FAF2, HLA-DRB1, PCDHGA5, SLC17A2, SLC18A1, SLC39A12, SLC9D1, TREML2, ZNRF4
